Kinase: JAK1 (Janus kinase 1)
Species: Homo sapiens
Database: KEA3, PhosD.All library
Content: substrates predicted by PhosD

Predicted substrates (161):
DNM2, IKBKB, IL7R, SHC1, FGFR3, STAP2, SH2B2, FGFR2, FGFR4, RELA, INSR, CAPN1, SIK2, PRKCD, BMX, CBL, NOMO1, SHB, PIK3CA, IL10RA, PIK3CB, CBLB, STAT2, PRKRA, PRKCG,
MAPK3, ABL1, PTPRU, SOCS1, GRB2, ALK, STAT3, JAK3, GRB14, PRKCE, PRKCZ, STRBP, CRKL, INPP5D, PTPRT, PTK2B, JAK2, STAT5B, PDGFRA, IRS1, EPHA3, BTK, SPTAN1, NLK, IL6ST,
CSF2RB, IRS2, FER, IL23R, LRRK2, CRK, IFNGR2, SPTBN1, CSNK2A1, DHX9, MET, ERBB2, CDK1, PIK3R2, IL2RB, MAPK14, FGR, HLA-B, CYTH2, CYTH3, KIT, RET, MAP3K13, IL2RG, FYN,
NOMO2, PLCG1, RAF1, STAT4, STAT6, LYN, IL5RA, GHR, NTRK1, MAPK8, TEC, MTOR, PIK3R1, PTPRF, EPHA5, IL1RAP, IL27RA, TYK2, IFNGR1, FGFR1, MAPK1, TARBP2, ILF3, MAP3K7, RPS6KB1,
CISH, STAU2, PIK3R3, IL3RA, IFNAR1, IL22RA1, RUNX2, CDK9, JAK1, KDR, IL4R, ABL2, IL6R, SRC, FLT1, DDR1, GRB10, RPS6KA5, PRKCA, PTK2, LEPR, EIF2AK2, CAMK2D, CDK3, DICER1,
IGF1R, HLA-A, STAU1, SRI, OSMR, CHEK2, EGFR, DAPK3, MAP3K5, BCR, PTPN6, PRKCQ, CHUK, MAPK9, CAPNS1, VAV1, IL21R, HCK, PDPK1, AKT1, ROCK1, NFKB1, PTPN11, IFNAR2, NCK2,
LCK, FES, IRAK1, PDGFRB, STAT5A, IL10RB, SYK, STAT1, ACTN4, SOCS7, TP53
